Organism: Homo sapiens
Source: miEAA, GO Annotations indirect mature

microRNAs (108):
- hsa-let-7a-5p
- hsa-let-7b-5p
- hsa-let-7c-5p
- hsa-let-7d-5p
- hsa-let-7e-5p
- hsa-let-7f-5p
- hsa-let-7g-5p
- hsa-let-7i-5p
- hsa-miR-100-5p
- hsa-miR-1193
- hsa-miR-1224-3p
- hsa-miR-124-3p
- hsa-miR-1252-3p
- hsa-miR-125a-3p
- hsa-miR-1270
- hsa-miR-1304-3p
- hsa-miR-1307-3p
- hsa-miR-145-5p
- hsa-miR-1827
- hsa-miR-1908-5p
- hsa-miR-193b-5p
- hsa-miR-199a-3p
- hsa-miR-199b-3p
- hsa-miR-202-3p
- hsa-miR-203b-3p
- hsa-miR-212-5p
- hsa-miR-222-5p
- hsa-miR-2681-5p
- hsa-miR-299-3p
- hsa-miR-30a-3p
- hsa-miR-30d-3p
- hsa-miR-30e-3p
- hsa-miR-3129-5p
- hsa-miR-3165
- hsa-miR-342-5p
- hsa-miR-3612
- hsa-miR-3662
- hsa-miR-3663-5p
- hsa-miR-3665
- hsa-miR-369-3p
- hsa-miR-370-5p
- hsa-miR-374a-5p
- hsa-miR-374b-5p
- hsa-miR-378a-5p
- hsa-miR-3934-5p
- hsa-miR-411-5p
- hsa-miR-4284
- hsa-miR-4458
- hsa-miR-4500
- hsa-miR-4536-5p
- hsa-miR-4635
- hsa-miR-4638-5p
- hsa-miR-4651
- hsa-miR-4664-5p
- hsa-miR-4680-5p
- hsa-miR-4726-3p
- hsa-miR-4736
- hsa-miR-4738-3p
- hsa-miR-4740-3p
- hsa-miR-4757-5p
- hsa-miR-4772-3p
- hsa-miR-500b-3p
- hsa-miR-506-3p
- hsa-miR-519d-5p
- hsa-miR-522-3p
- hsa-miR-545-5p
- hsa-miR-548c-3p
- hsa-miR-559
- hsa-miR-5692b
- hsa-miR-5692c
- hsa-miR-589-5p
- hsa-miR-608
- hsa-miR-6082
- hsa-miR-6131
- hsa-miR-619-5p
- hsa-miR-620
- hsa-miR-624-3p
- hsa-miR-640
- hsa-miR-650
- hsa-miR-6506-5p
- hsa-miR-658
- hsa-miR-663a
- hsa-miR-6737-5p
- hsa-miR-6741-3p
- hsa-miR-6742-5p
- hsa-miR-6744-3p
- hsa-miR-6747-5p
- hsa-miR-6778-3p
- hsa-miR-6787-5p
- hsa-miR-6790-3p
- hsa-miR-6808-5p
- hsa-miR-6812-5p
- hsa-miR-6813-3p
- hsa-miR-6819-5p
- hsa-miR-6821-3p
- hsa-miR-6866-5p
- hsa-miR-6878-3p
- hsa-miR-6890-3p
- hsa-miR-6893-5p
- hsa-miR-7153-3p
- hsa-miR-7158-3p
- hsa-miR-764
- hsa-miR-8056
- hsa-miR-8066
- hsa-miR-935
- hsa-miR-936
- hsa-miR-940
- hsa-miR-98-5p

microRNA set: positive regulation of succinate dehydrogenase activity (GO:1904231)
